microRNA set: UGAAAUG
Species: Homo sapiens
Database: miEAA, miRBase Seed family mature

microRNAs (1):
hsa-miR-203a-3p
